Organism: Homo sapiens
Source: miEAA, GO Annotations indirect mature

microRNAs (43):
hsa-miR-375-3p, hsa-miR-6721-5p, hsa-miR-6825-5p, hsa-miR-26a-5p, hsa-miR-99b-3p, hsa-miR-625-5p, hsa-miR-486-3p, hsa-miR-4525, hsa-miR-6785-5p, hsa-miR-4665-5p, hsa-miR-4723-5p, hsa-miR-302c-3p, hsa-miR-16-5p, hsa-miR-1275, hsa-miR-155-5p, hsa-miR-6870-5p, hsa-miR-4736, hsa-miR-4534, hsa-miR-5010-5p, hsa-miR-520f-3p, hsa-miR-335-5p, hsa-miR-8082, hsa-miR-6883-5p, hsa-miR-4728-5p, hsa-miR-1229-3p,
hsa-miR-7111-5p, hsa-miR-92a-3p, hsa-miR-4472, hsa-miR-124-3p, hsa-miR-26b-5p, hsa-miR-149-3p, hsa-miR-3665, hsa-miR-23b-3p, hsa-miR-4688, hsa-miR-92a-2-5p, hsa-miR-1251-3p, hsa-miR-4447, hsa-let-7b-5p, hsa-miR-505-5p, hsa-miR-34a-5p, hsa-miR-6743-5p, hsa-miR-5698, hsa-miR-410-3p

microRNA set: angiotensin-activated signaling pathway (GO:0038166)
